Disease: lipid storage disease
Species: Rattus norvegicus
Database: Alliance of Genome Resources disease annotations
Description: A lysosomal storage disease that involves the accumulation of harmful amounts of lipids (fats) in some of the body's cells and tissues.
Identifier: DOID:9455
Synonyms: inborn lipid storage disorder; lipidoses; Lipidosis; lipoidosis; lipoid storage diseas; steatosis
Parent terms: is a lipid metabolism disorder; is a lysosomal storage disease
Child terms with annotated genes: Farber lipogranulomatosis (1); Chanarin-Dorfman syndrome (6); lysosomal acid lipase deficiency (2); mucolipidosis (11); Siddiqi syndrome (2); Sjogren-Larsson syndrome (8); neuronal ceroid lipofuscinosis (27); sphingolipidosis (29); xanthomatosis (2); steatotic liver disease (259)
Further genes annotated only to more specific terms: 332
Evidence codes: IEA electronic annotation; IEP expression pattern

Associated genes (4):
- Arv1 (ARV1 fatty acid homeostasis modulator): implicated via orthology, IEA based on ARV1 (Sce)
- Fcgr2b (Fc gamma receptor 2B): marker, IEP PMID:25580480
- Srebf1 (sterol regulatory element binding transcription factor 1): marker, IEP PMID:17524234
- Srebf2 (sterol regulatory element binding transcription factor 2): marker, IEP PMID:17524234
